Organism: Homo sapiens
Source: ChEA3 tissue library, osteoblast
Content: genes co-expressed with the factor in samples of this tissue

Co-expressed genes (300):
RAB5C, LMAN2, SYMPK, KATNB1, CLUH, SGTA, PI4K2A, PPAN, RAB1B, TMEM222, ALG1, RBM19, PES1, RNF40, DNAJB12, U2AF2, FARSA, CNDP2, SHKBP1, ATP6V0C, FAM86C1P, ALG3, THAP4, CHMP1A, G6PC3,
ACO2, DDX54, IKBKG, DHX37, SCYL1, HPCAL1, VPS37B, CAPN1, SIGMAR1, NOP14, GMEB2, RAB35, SCAMP4, NAPA, UNC45A, BAG6, THEMIS2, RANBP3, ARPIN-AP3S2, PAK4, HGS, DNAJA3, PEPD, EFHD2, ARF1,
CNP, PPIB, AAMP, CDC37, NRROS, DNAAF5, ALAS1, RAD23A, APEH, NOC2L, CCDC22, IRAK1, GRWD1, CRCP, DBNL, MAPKAPK3, TARS2, NIBAN2, CD2BP2, COQ9, TBL3, DNAJC11, TUBGCP2, CCDC86, NOB1,
TTC38, FPGS, RP11-651P23.4, ASCC2, PPIF, MDH2, CSK, AP1B1, ZC3H18, SDHA, NOC4L, MYBBP1A, GTF2F1, CPTP, HGH1, ATP6V0D1, KHSRP, SLC43A3, RPUSD1, CIZ1, TTLL12, EIF5A, SPINDOC, OGDH, ACD,
OTUD5, HMGA1, MLF2, PEX10, KLF16, POLDIP2, B4GALT3, RBM10, SPHK1, GTPBP6, KXD1, GIPC1, ORAI1, TOMM34, SUGP1, PMPCA, IRAK2, HSP90AB2P, MAP2K2, MFSD2A, SLC35B2, APEX2, AKT1S1, WBP2, PRPF6,
IPO4, PCBP1, PUF60, RITA1, PSMC1P1, STIP1, ZNF574, IMP4, DMAC2, FOSL1, MAP3K11, DGAT1, DPP3, KCTD17, RBM4, RRP1, PRPF19, CANT1, IFRD2, E2F4, ATAD3A, PGAP6, PRKAR1B, EIF3B, PRMT1,
TMEM201, FAM86FP, TBC1D10B, FASTKD4, TRIM21, RAVER1, CHMP6, SPATA2L, IP6K1, DDX28, IKBKE, ACAD9, CD63, ADRM1, DRAP1, NAIF1, ITPRIPL1, IFI16, MRM1, PYCR3, G6PD, PIAS4, CNPY3, SPOUT1, TMEM179B,
XRCC1, SZRD1, SF3B4, PPIAP9, SNRPA, RP11-756P10.3, ZDHHC16, MRPS2, RBM42, YJU2, PIP4P1, GMPR, NKX3-1, MTG2, SART1, POLRMT, GPN2, DHX16, TRMT61A, MED25, CBR1, RP11-16E18.1, TOP1MT, POLR2E, MEPCE,
TRAF2, RAB7A, FAH, GSK3A, RHBDF2, TRMT1, VARS1, SLC39A1, DAXX, ABCF1, DDOST, DERL3, SLC66A1, NRG2, C11orf68, EEF2KMT, TRAF7, MED16, TAF6, CORO1B, RHOG, MTHFD1, OAZ1, SLC16A13, WDR46,
STARD8, CTB-50L17.10, DDX23, PFN1, TIMM22, RANGAP1, ARSI, RTL8A, THOP1, PEX14, SLC25A6, JMJD8, MAEA, BRPF3, GATB, HIVEP3, GPS1, HS1BP3, SF3B2, EIF3FP3, EPN1, PPM1F, CIAO3, UBL4A, RUNX3,
LRWD1, SCARB1, RNASEK, FCMR, SHISA5, OAS2, CTB-147C22.3, DDX39A, MCM5, COPS7A, CLN6, PGAM5, DEDD2, HMGXB3, TUFM, RP11-137J7.3, TOX2, UROD, MLST8, MLPH, NFYC, USF2, RRP9, ARMC7, PSMF1,
FLII, ARHGDIA, HLA-A, RNF26, GCDH, ARMC6, TAP1, EIF4A1P2, RPAP1, ATIC, DOLK, PRXL2B, BOP1, SSU72, FLOT2, GPKOW, GNPDA1, ELAC2, XKR5, EIF3D, MRPL4, WIPI2, EDC3, RABL6, PRPF31

Transcription factor: ELK1 (ETS transcription factor ELK1)
